Organism: Homo sapiens
Source: Rat Genome Database disease ontology annotations
Evidence codes: EXP inferred from experiment; IAGP association of genotype and phenotype

Genes annotated directly (1):
- AK2 (adenylate kinase 2): EXP from CTD; IAGP from ClinVar; IAGP from OMIM; 9 more

Disease: reticular dysgenesis
A severe combined immunodeficiency that is the most severe form of SCID and has material basis in mutations in the gene encoding mitochondrial adenylate kinase 2. It is characterized by congenital agranulocytosis, lymphopenia, and lymphoid and thymic hypoplasia with absent cellular and humoral immunity functions.
Identifier: DOID:0060020
Synonyms: aleukocytosis; congenital aleukia; De Vaal disease; DeVaal disease; Hematopoietic Hypoplasia, Generalized; immunoerythromyeloid hypoplasia
Parent terms: is a autosomal recessive disease; is a leukopenia; is a severe combined immunodeficiency
